Gene list: MITOCHONDRIAL RIBOSOME
Species: Homo sapiens
Database: Enrichr library COMPARTMENTS Curated 2025
Set type: proteins located in a subcellular compartment
Resource: https://compartments.jensenlab.org/Search

Genes (82):
- CHCHD1 (coiled-coil-helix-coiled-coil-helix domain containing 1)
- MRPS6 (mitochondrial ribosomal protein S6)
- MRPS24 (mitochondrial ribosomal protein S24)
- MRPL33 (mitochondrial ribosomal protein L33)
- MRPL45 (mitochondrial ribosomal protein L45)
- MRPL16 (mitochondrial ribosomal protein L16)
- MRPL46 (mitochondrial ribosomal protein L46)
- MRPL41 (mitochondrial ribosomal protein L41)
- MRPS25 (mitochondrial ribosomal protein S25)
- MRPL18 (mitochondrial ribosomal protein L18)
- MTG2 (mitochondrial ribosome associated GTPase 2)
- MRPL34 (mitochondrial ribosomal protein L34)
- MRPS9 (mitochondrial ribosomal protein S9)
- MRPL15 (mitochondrial ribosomal protein L15)
- MRPL20 (mitochondrial ribosomal protein L20)
- GADD45GIP1 (GADD45G interacting protein 1)
- MRPL49 (mitochondrial ribosomal protein L49)
- NSUN4 (NOP2/Sun RNA methyltransferase 4)
- MRPS22 (mitochondrial ribosomal protein S22)
- MRPL23 (mitochondrial ribosomal protein L23)
- MPV17L2 (MPV17 mitochondrial inner membrane protein like 2)
- MRPL43 (mitochondrial ribosomal protein L43)
- MRPS16 (mitochondrial ribosomal protein S16)
- MRPL3 (mitochondrial ribosomal protein L3)
- MRPL39 (mitochondrial ribosomal protein L39)
- MRPS17 (mitochondrial ribosomal protein S17)
- MRPS30 (mitochondrial ribosomal protein S30)
- MRPL19 (mitochondrial ribosomal protein L19)
- MRPS2 (mitochondrial ribosomal protein S2)
- MRPL57 (mitochondrial ribosomal protein L57)
- MRPL37 (mitochondrial ribosomal protein L37)
- MRPL53 (mitochondrial ribosomal protein L53)
- MRPS5 (mitochondrial ribosomal protein S5)
- MRPS18B (mitochondrial ribosomal protein S18B)
- MRPL9 (mitochondrial ribosomal protein L9)
- MRPS33 (mitochondrial ribosomal protein S33)
- MRPL13 (mitochondrial ribosomal protein L13)
- MRPS18A (mitochondrial ribosomal protein S18A)
- MRPS10 (mitochondrial ribosomal protein S10)
- MRPL38 (mitochondrial ribosomal protein L38)
- PTCD3 (pentatricopeptide repeat domain 3)
- AURKAIP1 (aurora kinase A interacting protein 1)
- MRPS26 (mitochondrial ribosomal protein S26)
- MRPL36 (mitochondrial ribosomal protein L36)
- MRPS31 (mitochondrial ribosomal protein S31)
- MRPL10 (mitochondrial ribosomal protein L10)
- MRPL52 (mitochondrial ribosomal protein L52)
- MRPL17 (mitochondrial ribosomal protein L17)
- MRPL4 (mitochondrial ribosomal protein L4)
- MRPL42 (mitochondrial ribosomal protein L42)
- MRPL1 (mitochondrial ribosomal protein L1)
- MRPS7 (mitochondrial ribosomal protein S7)
- MRPL14 (mitochondrial ribosomal protein L14)
- MRPL21 (mitochondrial ribosomal protein L21)
- MRPS18C (mitochondrial ribosomal protein S18C)
- MRPL40 (mitochondrial ribosomal protein L40)
- MRPL48 (mitochondrial ribosomal protein L48)
- MTERF4 (mitochondrial transcription termination factor 4)
- MRPL54 (mitochondrial ribosomal protein L54)
- MRPL32 (mitochondrial ribosomal protein L32)
- MRPL55 (mitochondrial ribosomal protein L55)
- MRPS23 (mitochondrial ribosomal protein S23)
- MRPS14 (mitochondrial ribosomal protein S14)
- MRPL50 (mitochondrial ribosomal protein L50)
- NSUN3 (NOP2/Sun RNA methyltransferase 3)
- MRPS11 (mitochondrial ribosomal protein S11)
- MRPL58 (mitochondrial ribosomal protein L58)
- MRPL47 (mitochondrial ribosomal protein L47)
- MRPS27 (mitochondrial ribosomal protein S27)
- MRPS15 (mitochondrial ribosomal protein S15)
- MRPL35 (mitochondrial ribosomal protein L35)
- MRPL11 (mitochondrial ribosomal protein L11)
- MRPL44 (mitochondrial ribosomal protein L44)
- MRPS21 (mitochondrial ribosomal protein S21)
- MRPL12 (mitochondrial ribosomal protein L12)
- MRPL30 (mitochondrial ribosomal protein L30)
- MRPL51 (mitochondrial ribosomal protein L51)
- MRPS35 (mitochondrial ribosomal protein S35)
- MRPL24 (mitochondrial ribosomal protein L24)
- DLGAP3 (DLG associated protein 3)
- MRPS34 (mitochondrial ribosomal protein S34)
- MTG1 (mitochondrial ribosome associated GTPase 1)
